Organism: Bos taurus
Source: Gene Ontology annotations
Aspect: biological process
Evidence codes: IBA biological aspect of ancestor; IEA electronic annotation; ISS sequence or structural similarity

Genes annotated directly (8):
- CDC25A (cell division cycle 25A): involved in, ISS; IEA
- HUS1 (HUS1 checkpoint clamp component): involved in, IEA
- MYC (MYC proto-oncogene, bHLH transcription factor): involved in, ISS
- OGG1 (8-oxoguanine DNA glycosylase): involved in, IEA
- POLH (DNA polymerase eta): involved in, IBA; IEA
- RNF168 (ring finger protein 168): involved in, IEA
- SMC1A (structural maintenance of chromosomes 1A): involved in, ISS
- TXN (thioredoxin): involved in, ISS

Further genes annotated to more specific terms (193):
ERCC8, BRCA2, PDE6C, SAG, CUL4B, TP53I13, XPC, SPRTN, RPE65, BHLHE40, CDKN2D, N4BP1, HYAL3, MAP4K3, INIP, PPID, ECT2, ID2, YAP1, USF1, RUVBL2, CNGB1, CABP2, EIF2S1, MAP3K20,
NOG, PRKCD, SDE2, XRCC4, DEAF1, PPP1CB, TRIM32, DCUN1D3, NET1, YY1, MMP3, PER1, CRY1, AKT1, GNAT2, RGR, PDE6B, RBX1, GUCY2F, ABRAXAS1, TMEM161A, GPR88, NOC2L, ACTR5, RFWD3,
ERCC4, POLD3, PER2, PLN, NETO1, MTA1, NABP2, GPX1, MAP3K4, ALDH3A1, NDRG4, BRCC3, A0AAF6ZDH4, SIK1, MAPK13, TP53, BLM, GRM6, TYR, MRNIP, BABAM2, ZBTB1, STK11, UIMC1, CNOT12,
INTS7, SMPD1, MMP1, A0AAF6YHR7, MDM2, LIG4, MC1R, PRL, RAD51, CRY2, NEDD4, RAD51AP1, ATM, BARD1, INTS3, AURKB, CLOCK, AQP1, NIPBL, METTL3, FIGNL1, IL12B, HRAS, OPN1LW, DSG1,
XRCC5, AANAT, DTL, CHRD, PML, MAPK11, ZRANB3, FBXL21, FBXL3, RAD9B, CABP5, CPT1B, ATR, SCN11A, RBM4, GNA11, PRCD, MMP2, ERCC3, CHRNB2, BABAM1, UVSSA, XPA, USP1, CABP4,
UBE2A, USP2, BRCA1, HYAL2, SYNPO, PRIMPOL, RHOB, MMP9, SLC24A4, ERCC1, TUBA1A, NABP1, TRPM1, HOXA1, HSF1, FANCD2, KAT5, RHNO1, EGFR, CABP1, XRRA1, RNF8, RHO, MME, CACNA1F,
GADD45A, TULP1, XRCC6, OPN1SW, OPN5, METTL21E, WRN, ELANE, RELA, RRH, RP1, CHRM1, ATOH7, BAK1, GUCA1B, TICRR, CDKN1A, GUCA1A, DDB2, CEP250, DCT, CLK2, COPS9, RGS9BP, TMEM109,
BCL3, SIRT6, CRIP1, PPP1CC, PPP1CA, GNAT1, REEP6, HYAL1, FOXB1, PCLAF, NLRP1, CASP9, CCND1, DHX36, TIMP1, GNAT3, GRB2, SIRT1

GO term: response to radiation
Any process that results in a change in state or activity of a cell or an organism (in terms of movement, secretion, enzyme production, gene expression, etc.) as a result of an electromagnetic radiation stimulus. Electromagnetic radiation is a propagating wave in space with electric and magnetic components. These components oscillate at right angles to each other and to the direction of propagation.
Identifier: GO:0009314
Synonyms: response to electromagnetic radiation stimulus; response to radiation stimulus
Parent terms: is a response to abiotic stimulus
Child terms with annotated genes: response to light stimulus (148); response to ionizing radiation (56); cellular response to radiation (91)
